Organism: Homo sapiens
Source: miEAA, NPInter mature

microRNAs (1):
- hsa-miR-491-3p

microRNA set: JMJD7
